Organism: Homo sapiens
Source: Harmonizome dataset GeneRIF Biological Term Annotations
Set type: biological term
Association: gene-biological term associations from literature-supported statements describing functions of genes
Measurement: association by literature curation

Genes (38):
ADRB2, AGER, ANGPT1, CXCL8, CYBB, EP300, FGFR2, GRIN1, HMBOX1, HMOX1, HVCN1, IL1B, IL6, JUN, LAMA5, MAPK1, MAPK14, MAPK3, MAPK8, MMP7, MMP9, MYD88, NFE2L2, NFKB1, OSCP1,
PDE4D, PLA2G4A, PLAT, PLAU, RHOA, SIRT1, SRC, TAS2R1, TGFB1, TLR2, TNF, VASH1, VCAM1

Set: tracheal
